Gene list: tor complex
Species: Homo sapiens
Database: Harmonizome dataset COMPARTMENTS Curated Protein Localization Evidence Scores
Description: A protein complex that contains at least TOR (target of rapamycin) in complex with other signaling components. Mediates the phosphorylation and activation of downstream signaling components including PKB (AKT) or S6K. (Gene Ontology, GO_0038201)
Set type: cellular component
Association: protein-cellular component associations by integrating evidence from manual literature curation
Measurement: association by literature curation

Genes (7):
- TTI1 (TELO2 interacting protein 1)
- MTOR (mechanistic target of rapamycin kinase)
- TELO2 (telomere maintenance 2)
- RICTOR (RPTOR independent companion of MTOR complex 2)
- PRR5L (proline rich 5 like)
- RPTOR (regulatory associated protein of MTOR complex 1)
- ARHGAP8 (Rho GTPase activating protein 8)
